Organism: Homo sapiens
Source: Alliance of Genome Resources disease annotations
Evidence codes: IAGP association of genotype and phenotype

Associated genes (1):
- PEX12 (peroxisomal biogenesis factor 12): implicated, IAGP

Disease: peroxisome biogenesis disorder 3B
A peroxisome biogenesis disorder that has material basis in homozygous or compound heterozygous mutation in the PEX12 gene on chromosome 17.
Identifier: DOID:0081241
Synonyms: PDB3B; Peroxisomal Biogenesis Disorder 3B; PEROXISOME BIOGENESIS DISORDER TYPE 3B
Parent terms: is a autosomal recessive disease; is a peroxisomal biogenesis disorder
